Organism: Homo sapiens
Source: Harmonizome
Sets of proteins targeted by drugs by data aggregation

1-CYCLOHEXYL-N-{[1-(4-METHYLPHENYL)-1H-INDOL-3-YL]METHYL}METHANAMINE: ESRRA
(+)-DOI: HTR2B, HTR2C, HTR2A
METHYL ISOCYANATE: TRPA1
  Methane modified by a single isocyanato substituent. (Chemical Entities of Biological Interest Ontology, CHEBI_59059)
LAROTRECTINIB SULFATE: NTRK3, NTRK2, NTRK1
PHENAZINE-1-CARBOXYLIC ACID: GMNN, NFE2L2, EHMT2
HYDROMORPHONE HYDROCHLORIDE: OPRD1, OPN4, OPRK1, OPRM1, CYP2D6
MG98: DNMT1
NPY-(18-36) (HUMAN, PIG): PRLHR, NPY5R
TUG-2181: GPR84
APROTININ: TFF2, KLKB1, PLG
COMPOUND 1 [XIAO ET AL. 2014]: DPP4
PHA-408: CHUK, IKBKB
PSB-KD107: GPR18
COMPOUND 15B [PMID: 31811124]: CYSLTR2, CYSLTR1
JNJ-39758979: HRH2, HRH4, HRH3, HRH1
[125I]PYY (PIG): NPY4R, NPY1R
ATORVASTATIN CALCIUM: HMGCR, NFE2L2
GAMMA-CYHALOTHRIN: NFE2L2
LAZERTINIB MESYLATE: EGFR
COMPOUND 37 [PMID: 16250654]: OXTR
TRIPROLIDINE HYDROCHLORIDE: HRH1
TIRATRICOL: THRA, THRB, HIF1A, CYP2C9, NFE2L2
ASIMADOLINE: OPRK1
VALBENAZINE: SLC18A2, CYP2D6
[18F]SPA-RQ: TACR1
PAMP-12 (HUMAN): MRGPRX2
5Β-PREGNANE-3,20-DIONE: NR1I3, NR1I2
V3 PEPTIDE: FPR2
GNE-235: SMARCA2, PBRM1
ISIS 325568: GCGR

Collection: DGIdb Drug Targets 2026
